Organism: Homo sapiens
Source: Harmonizome dataset HMDB Metabolites of Enzymes
Set type: metabolite
Association: protein-metabolite associations by manual literature curation
Measurement: association by literature curation

Genes (34):
APOA1 APOA4 APOA5 APOB APOC3 APOE CD36 CEL CES1 CETP CPT1A CPT1B CPT2 DGAT1 DGAT2 LIPA LIPC LIPE LIPF LIPG LPL MGLL MOGAT1 MOGAT2 MOGAT3
MTTP P4HB PLB1 PNLIP PNLIPRP1 PNLIPRP2 PNPLA3 PNPLA4 SLC27A1

Gene set: TG(24:0/18:2(9Z,12Z)/18:4(6Z,9Z,12Z,15Z))
Link: http://www.hmdb.ca/metabolites/HMDB47383
